Organism: Homo sapiens
Source: Harmonizome dataset GeneRIF Biological Term Annotations
Set type: biological term
Association: gene-biological term associations from literature-supported statements describing functions of genes
Measurement: association by literature curation

Genes (107):
ABCC9 ADAM10 ADAM17 AKT1S1 ALOX12 APOA4 APOC3 ARF4 ARFIP1 ARHGDIB ATM BACE1 CASP3 CCL15 CCND1 CD163 CD44 CD82 CDC42BPA CDC42BPB CDKN1A CHN2 CREB3 CRH CRP
CTSB CYP19A1 DGKG EGR1 ESR1 F3 FGF2 GCM1 GNAQ GPLD1 H2AX HIF1A IFNG IL10 IL17A IRAK1 ITGA4 ITGA5 ITGA6 ITGAX ITGB1 ITGB4 JUN KAT5 KCNJ8
MAP2K1 MAP2K2 MAPK1 MAPK7 MMP1 MMP9 MTOR MUC1 MUC2 NFKB1 NHERF1 NOX5 NOXO1 OCLN PAK1 PAPPA PGR PIK3CG PLA2G4A PLAC8 PLD1 PNPLA6 PPARG PRKCA PRKCB
PRKCD PRKCE PRKCG PRKCZ PRKD1 PRKD2 PRKG1 PTGS2 RAP1A RASGRP3 RCAN3 RHOA RPS6KA1 RUNX1 RUVBL1 S1PR1 SIPA1 SLC7A2 SP1 ST3GAL5 TGFB1 TGM5 THBS1 THRB TJP1
TNF TRPV4 TSC1 TSC2 VASP WT1 YWHAQ

Gene list: phorbol
